# PD233601

Organism: Homo sapiens
Source: Probes & Drugs

Targets (7):
- F2 (coagulation factor II, thrombin): biochemical pActivity 5.92
- FFP: biochemical pActivity 4.25
- HSD17B10 (hydroxysteroid 17-beta dehydrogenase 10): biochemical pActivity 4.7
- KDM4E (lysine demethylase 4E): biochemical pActivity 4.6
- KMT2A (lysine methyltransferase 2A): biochemical pActivity 4.5
- MAPT (microtubule associated protein tau): biochemical pActivity 5.0
- NPSR1 (neuropeptide S receptor 1): biochemical pActivity 6.2
